Ethanol
Homo sapiens, Harmonizome dataset HMDB Metabolites of Enzymes

A primary alcohol that is ethane in which one of the hydrogens is substituted by a hydroxy group. (Chemical Entities of Biological Interest Ontology, CHEBI_16236)

Link: http://www.hmdb.ca/metabolites/HMDB00108
Set type: metabolite
Association: protein-metabolite associations by manual literature curation
Measurement: association by literature curation

Genes (52):
ACP4 GLRA1 CYP2C19 PXYLP1 ACP5 CYP3A4 ADHFE1 CYP2B6 ADH6 PON3 ADH4 FAR2 CYP4A11 VAT1 ACP2 ALPI ALDH2 CYP2E1 ALPG KL AKR1A1 MECR ALPL TP53I3 FUCA2
MPST RTN4IP1 GUSB ADH1A ADH1C ADH5 PON2 CYP2C9 ALDH3B2 ADH7 CYP1A2 AWAT2 LRAT GLRA2 NR1I3 CES5A VAT1L PTGR3 GRIN3A PON1 SORD GABRA1 ALDH1B1 ALDH3B1 SULT2B1
ADH1B CYP1A1
